# Glycogen Storage Disease Type IIb

Organism: Homo sapiens
Source: DisGeNET, all sources
Class: Disease or Syndrome

Score 0.3 or more (1):
LAMP2

Score below 0.1, mostly text-mined (10):
PRKAG2 APRT MFAP1 LSAMP LAMP3 TFEB CUL4B ZBTB33 PIK3R4 VMA21

UMLS: C0878677
